Disease: hereditary spastic paraplegia 44
Species: Xenopus laevis
Database: Alliance of Genome Resources disease annotations
Description: A hereditary spastic paraplegia that has material basis in mutation in the GJC2 gene on chromosome 1q42.
Identifier: DOID:0110796
Synonyms: autosomal recessive spastic paraplegia 44; spastic paraplegia 44; SPG44
Parent terms: is a autosomal recessive disease; is a hereditary spastic paraplegia
Evidence codes: IEA electronic annotation

Associated genes (2):
- gjc2.L (gap junction protein gamma 2 L homeolog): implicated via orthology, IEA based on GJC2 (Hsa)
- gjc2.S (gap junction protein gamma 2 S homeolog): implicated via orthology, IEA based on GJC2 (Hsa)
